Organism: Homo sapiens
Source: Harmonizome dataset TargetScan Predicted Nonconserved microRNA Targets
Set type: microRNA
Association: target gene-microRNA associations predicted using nonconserved miRNA seed sequences
Measurement: association by computational motif search

Genes (304):
ANKRD20A4P COMMD10 XKRY CDK6 TERF1 RPE RPEL1 ANKRD20A1 DNER ANKRD20A2P XKRYP7 GATA2 EPHA5 SOS2 CCN6 HEY1 ARHGAP11A HOATZ CCDC15 GYPE IFT46 COX11 SLBP OGN PRRG4
H2AJ RNASE4 RUFY1 SS18L1 DBX2 TLCD5 HOOK1 ZNF177 ANKRD6 UFC1 TMEM243 ZNF559-ZNF177 LIFR ZNF462 BIVM SH2D1B SLC35A1 ERCC1 DSEL GALNT11 MICB B3GNT5 BTF3L4 ASRGL1 CSGALNACT1
GIMAP1-GIMAP5 GIMAP5 CHD6 PHF8 KBTBD3 GPR162 GDPD2 ANKRD20A3P PDIK1L SEC14L3 CTSC TOX3 P2RY1 UQCRB ZCCHC7 BAG5 ARID3B ATXN7 ROGDI PARD3B ETV1 PLPPR4 BBS10 CYP4F3 INPP4B
SKI CTCFL ZDHHC21 ST6GALNAC3 GDAP2 PRH2 GPA33 POFUT3 RHAG ERLIN2 COCH PSMA8 UBP1 C2CD5 NABP1 CLIP4 BAG4 ZNF527 CYP1B1 SLC39A6 PAQR9 GLYATL1 TMEM179B SLC18A1 TBC1D24
MTRNR2L7 MTRNR2L3 STAU2 STN1 MAP3K7CL ANTXR2 CRHBP HERC4 CCDC80 KCTD3 ZNF326 ADGRF1 SEMA3C RIMOC1 TBCEL MDH1B CDK7 FCHO2 FOSL2 KIF18A NOL11 RBBP4 CCT4 COX18 THAP5
ZFYVE26 IRAK3 GGPS1 ANKRD26 LARP4B MCC PLCL1 CSNK1G2 FBXO38 CAMKK1 G6PC2 CRACD DUSP13B KRABD3 DNAJC25-GNG10 GNG10 LONRF2 DELE1 L1TD1 ZNF100 ANOS1 SNRNP48 PLSCR4 MAPK14 SLC5A3
ZMYND11 CCNG2 OMD DTNA NDFIP1 KDM4C GCNA TRAF6 TRABD2A SERPINA4 LRRTM4 ELF3 CCDC198 SRSF11 C8orf33 OR7D2 HOMER1 ZNF578 GLUD2 UBXN4 WDR89 ASB5 CDC42BPA AADACL4 PELI1
SIRT1 PTCD2 MACC1 KBTBD2 C5AR1 ALS2CL ZNF382 TMC1 TMEM182 NFATC2IP TXNDC16 MAGEA12 DCPH1 BRF1 LAMP3 IRF2BP2 KCTD7 GALC SERP1 FCGR3A WDR33 SOX7 ADAM30 ERBIN CHAC2
NEBL RAB27B DICER1 SLC38A1 NPSR1 NCOA4 FREM2 KLHL31 MYO5A SAPCD1 ZNF528 DHRS13 MARK1 DACT1 SOWAHC CEMIP TSPAN2 PNMA8A L3MBTL1 ZBTB1 RBM19 SAV1 RHOH GNRHR ITGB1BP1
GAN CCT6A VEZT ARSD POFUT1 NT5E KCNE2 ABCB5 AS3MT CLGN PDZD2 FGFBP1 GIPC2 SYT16 IL20RA ZNF800 MICOS10 PLEKHA6 CNPY1 CHRNB2 GAD1 MDFIC FCGR3B CPPED1 STK17A
RIGI CCDC175 GOSR2 OOEP TSPOAP1 TRMT9B KCNJ16 LIPG ORAI3 GARIN1A BCL7B EPB41L5 MAB21L4 SETBP1 CLDN11 BAALC C14orf119 ZMYM1 RBM27 COQ5 TAF7L PRKAR1A IFIT5 COL19A1 TADA2B
SLC66A1LP YARS2 SUCO DIPK1A DIRC1 RAG1 MAP4K3 LOX SIGLEC8 FBXO16 TIMM23 SLC19A2 BAAT FBXO11 CENPK ITPR1 CNTNAP5 TMEM179 WDR48 RMP64 PLA2G12B IMPG1 RUBCNL IVL PTGDR2
CLDN1 GLUD1 CHORDC1 KCNJ5-AS1

Gene list: hsa-miR-3680
Link: http://www.targetscan.org/cgi-bin/targetscan/vert_70/targetscan.cgi?mirg=hsa-miR-3680
